Organism: Homo sapiens
Source: Probes & Drugs

Targets (10):
- CHUK (component of inhibitor of nuclear factor kappa B kinase complex): biochemical pActivity 6.0
- CLK1 (CDC like kinase 1): biochemical pActivity 6.19
- CLK2 (CDC like kinase 2): biochemical pActivity 5.64
- CLK4 (CDC like kinase 4): biochemical pActivity 6.0
- DYRK1A (dual specificity tyrosine phosphorylation regulated kinase 1A): biochemical pActivity 5.68
- ICOS (inducible T cell costimulator): biochemical pActivity 4.95
- ICOSLG (inducible T cell costimulator ligand): biochemical pActivity 4.95
- IKBKB (inhibitor of nuclear factor kappa B kinase subunit beta): inhibitor; biochemical pActivity 7.22; cellular pActivity 5.3
- PI4KB (phosphatidylinositol 4-kinase beta): biochemical pActivity 6.57
- TYK2 (tyrosine kinase 2): biochemical pActivity 6.3

Compound: MLN120B
